SEP3 (K-box region and MADS-box transcription factor family protein) (part 2 of 2)
Arabidopsis thaliana, UniBind robust binding sites

Method: ChIP-seq peaks with a well-placed motif match, within 1000 bases of a transcription start site

Genes with a site, most supported first, continued:
NGA2, AT3G62070, AT3G62650, BB, AT4G03535, AT4G03545, EDA8, AT4G03555, AT4G03575, CYP86A2, iqd17, ECA2, AT4G00905, CRK, WRKY47, STP7, AT4G02055, PRL, AT4G03140, FIB, AT4G04750, AT4G05380, AT4G09965, AT4G09970, AT4G10080,
LCR11, AT4G14272, ACD6, AT4G14730, TCX2, OASA1, FdC1, AT4G06300, AT4G06305, AT4G06310, AT4G06315, BBX9, AT4G15610, AT4G15620, AT4G16447, CSLA01, AT4G16680, KAN3, TPS5, IP5PII, AT4G18250, AT4G18820, AT4G06850, OFP5, AT4G19180,
MIR168a, AT4G06895, AT4G19440, KUP9, AT4G20430, AT4G20735, AT4G20860, AT4G20880, AT4G07015, VPS28-1, AT4G21570, AT4G21930, APG8A, AT4G22305, AT4G22310, ORP2A, TPPG, AT4G22790, NYE1, PYR4, CRK16, AIRP1, AT4G07125, SP1L5, AT4G23760,
AT4G07230, AT4G07235, AT4G07240, AT4G24140, AT4G24565, DIC2, ABCB28, DTX35, AT4G25690, AT4G25710, AT4G25719, AT4G25845, ORP4B, SHV3, BBX28, PORB, AT4G07845, AT4G07855, PPI1, AT4G27560, AT4G27565, AT4G27840, AT4G27845, AT4G27900, AT4G28025,
AT4G28085, AT4G28140, EXPB3, AT4G28570, TRM20, IQD25, PFK1, AT4G08205, AT4G29700, MTO2, PRHA, AT4G30020, AT4G30250, AT4G30370, AT4G30380, AT4G30400, AT4G08285, TET9, AT4G30490, AT4G30500, QWRF8, AT4G30970, MIR156b, AT4G30975, AT4G08415,
AT4G31020, AT4G31030, CSLC5, MIR156c, AT4G08615, AT4G08625, AT4G08665, AT4G32272, AT4G32340, AT4G32870, AT4G33080, AT4G08785, ADR1-L1, AT4G33310, AT4G33985, MBR2, DML3, CYCD3;1, ADC2, ASE2, AT4G34750, AT4G09025, AT4G35150, AT4G35220, AT4G35240,
WOX13, AT4G09305, UBC17, BEE2, AT4G36840, IRX14, AT4G37110, SMP2, AT4G37180, AT4G37240, AT4G09495, AT4G37380, AT4G37530, AT4G37553, HLS1, AT4G09535, AT4G37660, HHP4, GRF2, AT4G09655, AT4G37810, AT4G09675, EDA40, mtHsc70-1, CSLD4,
AT4G38310, HHP5, AT4G09705, STY46, AT4G38840, SAUR15, AT4G38950, BBX19, AT4G39630, GGT1, MIPS1, AT4G09975, AT4G39970, DHS1, AT5G01595, AT5G01950, AT5G01960, SIS, AT5G02025, AT5G02530, PTL, ATCSLA09, ZAT6, AT5G04500, AT5G04520,
AT5G00970, KCS19, CYP77A4, SUVH1, AT5G05140, CEV1, AT5G05180, AT5G05790, AT5G05795, AT5G01245, AT5G06370, AT5G06380, NF-YA10, EML2, AT5G06790, AT5G06970, AT5G06980, ST2A, AT5G07360, IPK2a, AT5G09445, AT5G10290, MES5, CBSX3, AT5G10970,
AT5G11130, AT5G11360, AT5G11370, AT5G11650, AT5G11700, AT5G11710, AT5G12150, CLT3, NAC083, PBS3, AT5G13360, ZIF1, AT5G13760, CARAB-AK-LYS, MPL1, PIN8, AT5G15110, SPX4, DND1, AT5G15420, AT5G15430, AT5G15950, AT5G16070, AT5G16430, IPP1,
AT5G16720, AT5G02825, AT5G17980, AT5G02865, AT5G18030, AT5G18130, AT5G18840, AT5G02935, AT5G18940, AILP1, AT5G20030, SPX1, SPS1F, BRXL4, GER3, AT5G20700, AT5G20740, SUS1, CIPK26, CKX7, AT5G22310, FAR1, AT5G22680, AT5G22690, CSLA02,
RER1, AT5G24000, AT5G24260, VSP1, AT5G25170, AT5G03955, AT5G25290, EBF2, GA3, MYB86, GID1C, SFP2, AT5G27930, AT5G04595, AT5G04605, GUS3, AT5G35560, SAP, WSD1, AT5G05585, 4CL8, AT5G06065, AT5G40460, CLC-A, AT5G41140,
AT5G06145, BTI3, AT5G42210, AT5G43020, AT5G06475, AT5G43570, AT5G06525, TZP, AT5G43830, AT5G44290, BRG1, AT5G45500, AT5G45660, AT5G46170, U6.29, KCO2, PYL1, AT5G47000, HAT2, RABA5a, NUDT2, AT5G47660, RAD52-2, AT5G48200, AT5G49440,
CP1, AT5G50010, AT5G50915, ERD1, AT5G51260, AT5G51900, AT5G51910, AT5G51915, MAKR6, TRY, AT5G07975, FOP1, YSL3, CB5-E, AT5G08045, PSKR2, UF3GT, AT5G54062, AT5G54940, MAPKKK15, NHX3, AT5G55620, BAM4, AT5G56260, WRKY2,
OXS3, ET2, AT5G56840, LUT2, AT5G57040, ABI2, AT5G08705, AT5G57340, HA3, AT5G57567, AT5G57569, AT5G57710, XBAT32, AT5G57785, AT5G58530, AT5G08840, AT5G58570, AT5G58575, AT5G58610, DDB2, cPT4, AT5G59080, AT5G08910, TRP1, AT5G08940,
ADF3, AT5G59960, AT5G60142, AT5G60150, RIP5, AT5G60215, AGL8, AT5G60980, PIF7, AT5G61330, AGD1, AT5G62360, BAG7, AT5G62400, TUB3, AT5G62970, AT5G63120, AT5G63130, AT5G09165, AT5G63490, AT5G63500, GAMMA CAL1, AT5G09170, AT5G64130, AT5G64320,
XYL4, AT5G64780, AT5G64790, WRKY51, DPE1, AT5G09305, AT5G65290, AIL7, AT5G65613, AT5G65615, AT5G65620, AT5G09425, IAA9, AT5G66270, GATA5, AT5G66560, AT5G66580, AT5G66600, AT5G66800, CGLD27, WIH1, PDH-E1 ALPHA, AT1G01100, IQD18, AT1G01130,
MIR165a, AT1G01300, AT1G01305, TBL25, AT1G01490, PIP1C, AT1G01630, AT1G04063, AT1G02060, NIMIN1, SAM1, MEA, TPK1, PEX6, AT1G03010, AT1G03220, NET3A, ADK1, AT1G04445, U5.6, AT1G04267, AT1G04273, AT1G04277, AT1G04480, PDLP2,
KAB1, AT1G04720, SDE3, chr31, AT1G04397, POM1, AT1G05860, AT1G05950, AT1G06000, AT1G06010, EMB1444, AT1G06170, AT1G06790, AT1G06840, AT1G04523, Plsp2A, AT1G07050, AT1G07135, AT1G07160, AT1G07170, AT1G07480, AT1G07500, ftsh10, AT1G04607, PLL5,
AT1G07702, AT1G07705, AT1G04623, AT1G07728, AT1G07870, NVL, AT1G08315, AT1G04653, AT1G08340, H2AXA, AT1G08890, AT1G09230, AT1G09310, AT1G09440, PIF3, COBL6, AT1G09794, SUT4, AT1G09995, AT1G10000, BCAT-1, AT1G10090, AT1G10180, NAT8, AT1G10640,
AT1G10650, ACLA-1, AT1G11112, AT1G11175, SCAMP2, AT1G11210, AT1G11608, AT1G11710, AT1G12411, ACR8, AT1G12510, MIR8166, RTFL17, AT1G13607, AT1G13608, AT1G13825, AT1G13830, AT1G05083, IQD28, AT1G05093, AT1G14460, AT1G14470, AT1G14910, GAI, AT1G05137,
scpl50, AT1G05153, PSS1, MBD10, AT1G15420, AT1G15430, GA3OX1, AT1G15757, AT1G15760, NRAMP6, TLP8, AT1G16080, RAD23A, AT1G17090, HBP1, AT1G05337, ABCG11, AT1G05347, AT1G17850, AT1G17860, AT1G05387, AT1G18210, PUP9, AT1G18270, AT1G18280,
BEE1, MAML-4, AT1G18610, PSP, AT1G18720, PnsB4, IQD30, AT1G19160, AT1G19170, AT1G05483, AT1G05487, AT1G19230, AT1G19660, CNGC8, AT1G19830, iqd32, AT1G05527, AT1G20070, AT1G20310, AT1G20370, AT1G20430, AT1G20640, AT1G20823, AT1G05607, TMT1,
emb1507, AT1G05613, AT1G21000, AT1G05623, AT1G21070, AT1G21090, AT1G21395, SCL1, AT1G21470, AT1G21590, AT1G05693, AT1G05697, AT1G05703, MUB6, AT1G22100, UGT85A1, MYB3, FRO3, RSZ21, AT1G05843, AT1G23980, AT1G23995, ARL1, SEP3, DRNL,
AT1G05947, AT1G05953, CES, AT1G25550, AT1G25570, AT1G26100, PERK10, AT1G26190, AT1G26610, AT1G27120, AT1G27290, NTF2A, HK3, AT1G27350, AT1G27921, AT1G27930, LTPG1, AT1G06127, AT1G28190, AT1G28280, DYL1, AT1G06163, AT1G28580, AT1G28600, AT1G06217,
TBL38, AT1G29270, AT1G29310, PUB17, AT1G29670, AT1G29880, RWA4, CAB1, AT1G29950, PDH-E1 BETA, AT1G30130, AT1G30160, TCP24, ABCC12, NF-YA7, HERK2, AT1G06373, GlcNAc1pUT1, KUF1, AT1G31550, AT1G31760, AT1G31920, XLG3, AT1G32127, RCD1,
NHL8, AT1G32928, AT1G33415, AT1G33420, AT1G35255, AT1G07117, MIR5024, NPQ4, RD21A, AT1G47497, RBP47C', GA2OX4, AT1G48280, AT1G48405, RKL1, AT1G48610, AT1G49032, AT1G07587, CLPR1, AT1G49975, AT1G50020, AT1G50180, AT1G50740, AT1G50750, bHLH115,
AT1G51090, ABCG13, AT1G51550, LYK3, AT1G07773, AT1G52825, CDT1, SPA4, SPL4, AT1G53233, PPC1, AT1G53380, AT1G53440, AT1G54095, PES1, AT1G54575, ATG18H, AT1G07993, AT1G54820, LOX1, AT1G55070, AT1G55200, AT1G55360, AT1G55840, AT1G56140,
AT1G56150, AT1G08127, AT1G57610, Cand1, PUP18, AT1G58235, AT1G61100, EDA16, PTR6, STM, AT1G08573, CuAO1, ACS10, AT1G63010, NRPD1A, MIR5652, NAC027, VHA-E3, AT1G64210, AT1G64330, AT1G64460, AT1G08707, CDI, AS2, RK1,
AT1G08833, AT1G66360, RHD6, AT1G66500, AT1G66510, AT1G66940, DIN9, AT1G67590, AT1G67623, AT1G67855, AT1G67856, AT1G67865, AT1G68410, AT1G68420, IPT1, AT1G68470, JAG, KCS6, AT1G68620, AT1G68710, RTFL15, AP1, CRC, AT1G69290, AT1G69300,
CLE10, AT1G69572, CLE45, TCP15, COX19-2, ATHB13, AT1G69900, AT1G09133, AT1G70050, SNL4, AT1G70100, AT1G70160, AT1G70200, CYCD1;1, BCA4, GH9B1, PGM2, AT1G70740, MLP43, AT1G70900, MIR858a, AT1G71140, U5.12, AT1G71520, CK1,
AT1G09263, AT1G71850, PTP1, AT1G71910, AT1G72130, AT1G72160, AT1G72170, ERF73, AT1G72416, EDA25, AT1G09307, JAZ6, AT1G72460, AT1G72740, TIM23-2, AT1G72755, NF-YA3, AT1G09357, AT1G72950, HTH, PEPR1, AT1G73230, AT1G09377, AT1G73350, AT1G09387,
AT1G73620, RABA6a, AT1G73920, SOT16, AT1G74370, XXT5, AT1G74450, AT1G74470, AT1G74510, HVA22A, NRP1, AT1G74570, AT1G74580, AT1G74680, AT1G74750, AT1G74840, ARR15, OTP43, ALDH10A8, AT1G74929, ORA47, ERDL6, AT1G09547, AT1G09563, AT1G09567,
AT1G75580, AT1G09577, CLV1, ARAC5, AT1G76140, AT1G76360, CUC3, AT1G76480, AT1G09693, AT1G76920, AT1G76970, AT1G09697, SKP2B, MAF1, AT1G77290, AT1G77700, PIP5K2, AT1G78030, AT1G09787, MIR775, AT1G09803, AT1G78410, RIP4, AT1G78560, RHM1,
AT1G09827, TPS1, GGH2, AT1G09833, AT1G78860, LUP2, HAC1, AT1G79160, AT1G79190, AT1G79420, AT1G79520, HP6, AT1G80530, AT1G80555, IMD2, RAE1, SAR3, AT1G80690, AT1G80700, AT1G80780, WRKY40, AT2G01160, CLE16, EMB975, AT2G04125,
SUT2, AT2G03020, EXPA15, WRKY3, GRP3S, AT2G04955, AT2G04965, AT2G05765, AT2G05786, AT2G05790, RIPK, AT2G07792, AT2G05355, AT2G05365, AT2G07981, AT2G08986, MGDC, AT2G05695, ABCG5, AT2G14080, AT2G14460, AT2G15020, LTP, LIP1, AT2G15440,
AT2G06515, AT2G15900, BLH7, AT2G06765, AT2G16750, AT2G07025, bZIP2, AT2G18670, TPS11, AT2G18860, NAP1;2, AT2G19700, AT2G19710, AT2G19780, MIOX2, OZF1, AT2G19930, PIL5, TRM17, AT2G20940, AT2G20950, MCM10, SYTA, PRP2, AT2G21520,
GRP7, AT2G21670, AT2G21780, RAB7A, AT2G07525, AT2G07535, AT2G07545, AT2G22426, AT2G07615, UCP5, SUVH6, AT2G23118, AT2G23120, AGP17, AT2G23321, MES19, AT2G23780, AT2G23790, TET8, AT2G07965, AT2G23945, ASG1, TPS10, AT2G24280, ATCSLC08,
AT2G08070, AT2G08075, AT2G24880, CIPK16, CCP3, AT2G25250, AT2G25320, AT2G25482, ELF3, RTE1, AT2G26110, KCS10, BASS2, EIL1, AT2G27060, PD1, AT2G28060, AT2G28200, AT2G08260, CNGC15, PUB12, AT2G08305, PUM3, SMO2-2, AT2G30020,
SIP4, AT2G30362, ETC2, WRKY21, AT2G30780, AT2G31005, AT2G31010, AT2G31210, AT2G08475, AT2G08500, GSL03, AT2G32000, OFP16, AT2G32280, CSLB04, PFA-DSP2, ATP3, RLP26, AT2G33051, RLP27, AT2G33180, RD20, AT2G08590, ETT, AT2G08645,
HB-3, AT2G34110, MEE18, AT2G34150, AT2G34170, AT2G34325, AT2G34340, LHB1B2, AT2G34510, AT2G34620, AT2G34655, AIR9, NF-YA4, MEE23, AT2G08700, AT2G08705, EDA18, GlcNAc1pUT2, AT2G08715, RPA, AT2G08725, AT2G35382, AT2G35384, AT2G35387, BRXL1,
FEI2, MOR1, ERF38, AT2G35760, AT2G35820, BLH1, AT2G36090, AT2G08780, AT2G36220, GRF3, TRM27, AT2G36440, AT2G36500, AT2G36580, HB22, RPL24A, UGT73C1, AT2G36780, AT2G36792, AT2G36835, MEMB11, AT2G36970, NAP12, AT2G37030, AT2G37470,
AT2G37480, AT2G37540, AGD7, AT2G37555, AS1, ChlAKR, AT2G08935, CAX1, AT2G08965, AT2G08990, AT2G09015, AT2G09020, LOJ, ISA1, AT2G40110, AT2G40113, AT2G40130, AT2G40230, AT2G40250, AtCaN2, RR16, AT2G09195, AT2G41082, AT2G41090, AT2G41250,
AT2G41375, SFGH, GPDHC1, AT2G41640, AT2G09305, AT2G41710, OXS2, AT2G09320, ZFP8, AT2G42030, AT2G42110, SPL9, PP2A-3, AT2G42510, CSY3, RLP29, PDF1, AT2G42940, AT2G42950, AT2G42970, AT2G42975, AT2G43110, AT2G09440, AT2G43320, INT1,
AT2G43340, AT2G43500, AT2G43865, AT2G44210, AT2G44578, CKB4, ARAC9, AT2G44760, AT2G44770, AT2G44830, AT2G09550, AT2G44940, AT2G45120, AFO, BEN1, FLA8, GRF9, AUR3, AT2G45600, TCP9, AT2G45780, PMM, DTA2, AT2G46150, ABIL1,
MIR159c, LRB1, WRKY46, GAUT2, AT2G46490, AIB, AT2G09725, ARF11, ROPGAP3, NGA1, AT2G46930, PTI1-4, LACS1, AT2G47370, AT2G47380, AT2G47440, UNE5, ALG3, TSPO, AT2G47790, AT2G47950, AT2G47960, AT2G48020, MTO1, AT3G00975,
MYB106, RP2, AT3G01210, AT3G01270, VDAC1, AT3G01035, AT3G01475, CYP38, RGLG1, AT3G01690, AT3G01750, AT3G01850, AT3G01860, AT3G01890, AT3G01930, AT3G01980, RPK2, RGP1, PFA-DSP3, AT3G02810, AT3G02820, AT3G02880, AT3G01225, MCC1, HSFA1E,
AT3G03150, SDG20, AT3G03776, MS2, SAUR29, AT3G03826, AT3G03845, AT3G03847, SAUR26, AT3G04130, AT3G04210, AT3G04250, NAC048, AT3G04640, AT3G04650, WRKY39, GID1A, AT3G05180, AT3G05190, AT3G05260, AT3G05350, RLP30, AT3G05390, AT3G05400, AT3G05540,
AT3G05545, AT3G05685, AT3G05700, SYP43, AT3G06019, FAF4, AT3G06270, AT3G06410, PDK, A/N-InvC, AT3G01885, AT3G06770, MORF3, IBR3, BRCC36B, AT3G06840, AT3G06870, AT3G07010, AT3G07150, AT3G07320, AT3G01975, AT3G01985, PUB9, AT3G07400, AT3G07450,
AT3G07540, AT3G07570, AT3G02055, SCN1, iPGAM2, AT3G08600, LTP6, AT3G08810, LHCB4.2, AT3G09020, MYB3R-3, MT2A, PAH1, AT3G09570, AT3G09850, AT3G09860, AT3G10290, NAC052, APEM9, AT3G10910, SAG20, AT3G11180, AT3G11210, AT3G11470, TBL8,
NHL2, AT3G11920, FAD2, AT3G12470, NF-YC11, TRFL9, AT3G12620, SAP5, AT3G02585, AT3G12730, ALIS1, AT3G02605, BRG3, AT3G12955, SMP1, AT3G12970, AT3G12977, AT3G13000, CAX2, ECT2, Cpn60beta2, AT3G13510, LDL2, AT3G02745, BGAL1,
APG12B, EXO70D3, AT3G14100, AT3G02895, PME3, AT3G14320, AT3G14560, ERF4, AT3G03105, MT3, AT3G15450, AT3G15460, AT3G15534, IAA19, MBD11, AT3G15810, MFP1, AT3G16010, DELTA-TIP, AT3G16280, AHP4, JAL31, RALF23, AT3G03345, AT3G16850,
AT3G16940, AT3G17080, HYH, RBL14, YSL5, CNBT1, AT3G17800, PYD1, AT3G17850, AT3G03685, AT3G03695, AT3G18640, AT3G03745, MKS1, PUB29, LPAT5, AT3G18860, MIR418, VRN1, AT3G19100, CYP705A19, PUM5, EHD1, AT3G20390, AT3G20640,
AT3G20820, AT3G21140, AT3G21320, AT3G21670, CWLP, AT3G22275, WNK2, AT3G22440, AT3G04305, AT3G04315, ELIP1, AT3G22845, AT3G22970, AT3G04375, AT3G23170, FIB4, FAO3, AT3G04515, AT3G04535, AT3G04595, AT3G23880, GR1, AT3G04685, MSH7, MBF1C,
HSFC1, AT3G24640, CLE41, AT3G25030, AT3G25120, AT3G25130, RALFL26, CHUP1, AT3G25700, AT3G25870, AT3G26070, RGS1, CYP71B26, PIRL2, AT3G05055, CCL, ICE1, FUS3, MIR169i, AT3G26950, CLC-B, AT3G27410, AT3G27880, UMAMIT41, AT3G28216,
AT3G28220, PRE5, AT3G28940, AT3G29300, P1R3, AT3G30460, AT3G41762, AT3G43430, AT3G43580, CAF1a, AT3G44261, AT3G44380, AT3G44440, AT3G44610, ADT4, AT3G06935, AT3G44810, AT3G44820, AT3G44950, XTH31, AT3G45210, AT3G45673, AT3G07315, EXLA1, ADF2,
AT3G07325, MYB48, AT3G07505, MIR5651, AT3G07555, AT3G46845, AT3G46850, AT3G07635, AT3G47090, AT3G47100, PLC8, CDF3, PYE, CHL, AT3G47940, AT3G07845, ALDH2B4, AT3G48180, LCR48, AT3G48240, CEP3, AT3G48460, AT3G07975, AT3G48570, PRXCA,
AT3G49320, AT3G49330, NAC062, AT3G49540, BCAT3, AT3G49800, ARLA1C, AT3G49970, CYCD3;3, AT3G50400, AT3G08125, AT3G08130, GATL2, AT3G50880, MIR171a, DGAT2, LTP12, AT3G51620, AT3G51660, AT3G08205, AT3G51710, ATG2, EM1, FLA15, AT3G52520,
AT3G52742, AT3G52748, MYB27, UMAMIT6, PAL2, AT3G08345, AT3G08350, NAKR3, TON1A, AGF2, AT3G55580, U5.1b, SUE4, AT3G56080, AT3G56085, AT3G56370, AT3G08685, AT3G56480, AT3G57072, NRPE5, AT3G57120, SDP1-LIKE, AT3G57465, TTL4, AT3G09145,
WRKY69, PAR2, PAO3, AT3G59068, AT3G59430, AT3G59660, AT3G59670, IQD13, AT3G09265, AT3G59930, AT3G59940, AT3G09275, DL1E, AT3G60260, AT3G60320, AT3G09395, AT3G60450, AT3G09445, AT3G60670, AT3G09495, BAP1, MIR8182, AT3G61260, AT3G61270, AT3G61310,
AT3G61320, LHCA2, HWS, CRF6, AGP20, AT3G61670, DL1B, AT3G61770, AT3G61962, AT3G62080, CP12-2, AT3G09775, AT3G62735, BGLU7, AT3G62860, TIR1, AT3G63003, AT3G63006, AT3G63210, AT3G09945, AT3G63240, MIR167b, AT3G63540, YAB3, LBD31,
AT4G03585, AT4G03595, AT4G00530, SK32, AT4G00870, AT4G00872, PYL7, AT4G03845, TBL26, AT4G03855, AT4G01170, WRKY22, SYP42, AT4G02200, AT4G04075, RSH1, AT4G04085, AT4G02410, EID1, MLO1, AT4G02650, AT4G02930, AT4G04355, SRF3, AT4G04625,
TPC1, AT4G03930, AT4G03935, WRKY42, AT4G04670, CPK21, AT4G04995, AT4G08035, AT4G08555, FBW2, AT4G05685, AT4G10060, AT4G10360, AT4G10630, AT4G10930, CRF1, AT4G11211, AT4G05865, AT4G05870, AHL1, CYP706A4, AT4G06000, AT4G13190, CLE44, AT4G13505,
AT4G13530, AT4G13710, AT4G13790, AT4G14270, AT4G06200, AT4G14695, CLL2, AT4G15450, UGT84A1, IAGLU, AT4G16140, AT4G16141, AT4G16260, AT4G16650, TPS03, RPP4, AT4G17100, AT4G17260, HAT1, AT4G17660, AT4G17830, AT4G17940, APRR2, TRANS11, RABA1d,
HSF A4A, AT4G19010, CMT2, AT4G19110, ABCE2, MIR4240, AT4G06920, AT4G20100, VSR7, AT4G20250, PCAP1, smB, AT4G21620, AT4G07025, NRT1.8, TOM1, AT4G21903, AT4G22190, AT4G22810, LDOX, PGR5-LIKE A, AT4G23000, AT4G23530, CDPK6, AT4G23670,
CHX17, MIR319a, AT4G07170, CRF2, AT4G23910, UGE2, ARF9, NLP7, AT4G24204, SLY1, VEP1, AT4G24790, ECIP1, AT4G25090, AT4G25280, AT4G25433, AT4G07385, LAF1, QC, AT4G25830, ABI1, BGAL12, AT4G26255, D6PKL1, WRKY20,
AT4G26650, TSB2, AT4G27240, AT4G27450, AT4G07865, AT4G27510, ENODL2, AT4G27530, VPS26B, AT4G07895, OPT6, CRF4, sks10, AT4G07985, AT4G28100, AT4G08015, AT4G28180, ULT1, AT4G28230, AT4G28240, AT4G28260, AT4G28290, AT4G28400, AT4G28770, AT4G28775,
NINJA, AT4G28915, PFN2, AT4G29680, AT4G29735, AT4G29780, AT4G30000, AT4G30010, LCR19, AT4G30180, AT4G30350, AT4G30470, BRS1, UTr7, REM1, WRKY18, PGR3, AT4G31890, AT4G31895, AT4G32000, SD2-5, AT4G32610, PERK14, AT4G33160, AT4G34170,
XLG2, CAP1, CIB1, AT4G34540, BLH6, AT4G09015, AT4G09055, ROC5, SLP2, bZIP19, HIPP25, PIP3, AT4G35110, AT4G35165, AT4G09115, DAZ2, GLUR2, FD, AT4G35985, AT4G35987, AT4G36010, CSDP1, AT4G36032, AT4G36195, AT4G09265,
AT4G36230, AT4G09275, STY2, AT4G09295, BGAL3, AT4G36370, ROT3, AT4G09315, AT4G09325, AT4G36470, LCB1, AT4G36640, ATU2AF65A, BEH2, RCE1, GGPS1, SPT, HSF4, AT4G37250, AT4G09485, AT4G37435, AT4G37440, BT5, AT4G09525, SQE3,
ELI3-2, AT4G38060, AT4G38062, EXLA2, AT4G38401, AT4G38405, AT4G38410, AT4G38520, AT4G38810, AT4G09755, GH9B18, SHL1, APL3, AT4G39670, AT4G39790, AT4G39900, AT5G01075, AT5G01210, AT5G00750, AT5G00755, RSR4, AT5G01880, AT5G01881, Fes1C, AT5G02160,
AT5G02220, NAK, ALG10, AT5G00850, AT5G02540, NCS1, ATMDAR2, FBA4, SYTC, PAL3, AT5G05085, AT5G05230, PRA1.B3, DREB2A, PYL5, AT5G05480, SYN1, PIRL1, UGT76C2, AT5G06110, AT5G06120, FLA17, AT5G06440, AT5G06700, OBF5,
BAG3, AT5G01375, IQD24, AT5G01385, GDH2, MYB29, GUS2, DGK1, AT5G07940, EMB1873, AGAL2, FTRA2, AT5G08565, AT5G08630, FLS1, AT5G01565, PMDH2, AT5G10020, TPR13, AT5G10890, KNAT4, U6.11p, SYTD, AT5G11140, AT5G01855,
SHN2, HY5, NADP-ME2, NDL2, LRP1, AT5G12950, GSL12, EMB3011, AT5G01955, AT5G13140, AT5G01965, RARE1, AK-LYS1, SFC, AT5G13310, Rap2.6L, ABCG6, ZIFL1, AT5G14080, ABCI11, AT5G02175, AT5G02185, AT5G14360, AT5G14690, AT5G14790,
AT5G14880, SAG101, AT5G14940, AT5G15120, WRKY72, GASA4, ENODL17, GNA1, PCME, AT5G16010, CSLA11, AT5G16350, AT5G02555, KAN, AT5G17040, AT5G17160, WOX12, AT5G17840, AT5G18260, AT5G18404, AT5G18407, AT5G18700, AT5G18710, AT5G02945, AT5G02985,
AT5G03005, AT5G19095, AT5G19250, AT5G03075, AT5G19340, AT5G03095, AT5G03105, AT5G19870, AT5G19875, HBP5, HHP1, AT5G03135, EFR, AT5G03295, AT5G21080, AT5G21090, AT5G22070, AT5G22460, AT5G22850, AT5G22930, F8H, AT5G23480, AT5G23850, AT5G24165, AT5G24210,
AT5G25030, AT5G25040, AT5G03985, DGR2, tny, AT5G25820, AT5G26010, MSS1, SK 11, AT5G28160, AN3, AT5G04865, XGD1, CCB3, ACS, AT5G05455, TCH2, NIP4;1, AT5G38210, RAD23D, PERK8, AT5G38990, AHP3, CDF2, AT5G39970,
AT5G39990, AT5G40140, CRK42, AT5G40660, AT5G40670, AT5G40720, AT5G40750, DRB5, AT5G41250, BSK8, AT5G41400, AT5G41560, AT5G41620, AT5G41660, AT5G41780, AT5G06205, CIP1, AT5G06235, AT5G41850, AT5G41860, AT5G06255, AT5G06275, DL1, AT5G43450, AT5G43455,
AT5G43460, PnsB5, AGO10, HSFA6A, CESA4, TUB4, AT5G44345, AT5G44566, AT5G44570, CYP706A3, AT5G44910, AT5G06675, DSS1(V), AT5G45020, NPR3, CIPK19, AT5G06795, AT5G46270, FLS2, AT5G46440, AT5G46450, RPS6, AT5G06835, AT5G46520, NAC096,
AT5G46660, AT5G47160, AT5G06985, AT5G47590, FRA1, AT5G48020, AT5G48175, AT5G48360, AT5G48500, HCT, AT5G48960, AT5G07325, AT5G49060, AT5G49120, MYB111, AT5G49540, BLOS2, AT5G49580, AT5G50000, AT5G50450, AT5G50740, AT5G07795, SBT1.3, AT5G07815, AGL71,
AT5G51880, AT5G07855, BAG1, AT5G52390, CYP715A1, RCAR3, CRF3, AT5G53410, AT5G53420, AT5G53930, PORA, MRE11, ATK3, AT5G54950, AT5G54980, AT5G55100, VTC5, AT5G55330, AT5G55400, AT5G55410, AT5G08275, AT5G08285, AT5G55460, NOI, AT5G55860,
D6PK, AT5G56040, ARP8, AT5G56190, AT5G08445, AT5G56220, AT5G56460, AT5G08585, AT5G56610, AT5G56690, NDL1, AT5G08635, AT5G08655, AT5G08665, XTH13, AT5G57580, AT5G08765, SKIP1, AT5G58120, EXO70B1, LSH5, AT5G58620, LTP4, AT5G59350, AT5G59450,
VIP2, AT5G60400, MIR391, AT5G60460, FLA12, HDS, AT5G08960, AT5G60630, RGF1, RLK1, AT5G61120, SNAP33, TOC1, PXY, AT5G61820, AT5G61830, GUT1, LFY, BON1, AT5G61997, AT5G62030, AT5G62130, GT18, ERL1, ALDH12A1,
UBC3, AT5G62610, AT5G62620, AT5G62760, AT5G09090, U6.2, AT5G63060, AT5G63063, AT5G63350, AT5G63640, SHA1, NAC102, AT5G63830, RSW3, AT5G64110, AT5G64120, AOX2, AT5G64220, AT5G64910, AT5G09295, AT5G65040, MAF4, SDH2-3, AT5G65300, AT5G65305,
AT5G65590, AT5G09405, WAVH2, ACR1, AT5G66230, SHI, AT5G66590, AT5G66810, AT5G09735, AT5G66817, AT5G66950, RALFL34, AT5G67200, IRX15-L, MYBR1, CKA1, AT5G67385, FH6, AT5G67510, APK4, U2.8, AT5G67620, ATMG01120, ATMG01130, atp6-2
